Disease: Ramond-Elliott neurodevelopmental syndrome
Species: Rattus norvegicus
Database: Rat Genome Database disease ontology annotations
Description: An autosomal dominant intellectual developmental disorder characterized by global developmental delay, hypotonia, delayed walking or inability to walk, impaired intellectual development that is usually severe, and poor or absent speech that has material basis in heterozygous mutation in the TRA2B gene on chromosome 3q27.
Identifier: DOID:0070715
Parent terms: is a autosomal dominant intellectual developmental disorder
Evidence codes: ISO sequence orthology

Genes annotated directly (1):
- Tra2b (transformer 2 beta): ISO from OMIM; ISO from ClinVar PMID:25741868
